Gene list: FADU
Species: Homo sapiens
Database: Harmonizome dataset CCLE Cell Line Gene Mutation Profiles
Description: Cell line derived from squamous cell carcinoma of the hypopharynx. (Experimental Factor Ontology, EFO_0002178)
Set type: cell line
Association: gene-cell line associations by mutation of gene in cell line
Measurement: gene mutation by hybrid capture sequencing

Genes (123):
MAP3K9, IRAK3, TTBK1, CEP43, PAK6, TRIM33, TAF1L, FRS2, TMEM123, DFFB, NLRP6, DDX10, ROR2, REL, PCM1, FLCN, MARK1, VEGFC, MAML3, EPHB1, EIF4B, FOXP1, NIM1K, TCF21, MSI2,
PRKDC, EPHA6, EIF4G1, CSNK1D, IL2RA, HIF1A, HERC2, AKAP9, STK31, PTPRT, COL3A1, CREB3L2, TTN, HNF1A, ACOXL, CXCR4, CRYBG1, TP63, GUCY2C, EPHA5, RECQL4, MAPK14, NOS2, NFIA, NEK9,
RARG, GRIA3, CUBN, MAP3K14, TP53, ITGA7, PRKACB, LRP1B, SPTAN1, MAP2K3, SLC22A15, FLI1, ROS1, CHL1, INHBA, CACNA1F, CACNB2, PHKG2, CYP3A4, DNAH8, MAP3K1, NEXMIF, PDIK1L, AFF3, TNFSF11,
LNX2, ADAM17, ILK, ADAM28, HEPH, TNRC6B, KLK7, NAV3, GCNT2, FANCM, PRP4K, CDK11B, KAT6B, ALPK1, SCRIB, MMP8, HNF1B, ITPR2, NCAM1, VRK3, PDK4, SCYL1, KDM5A, ASTN1, ATF1,
TTBK2, MITF, ERBB3, SLC6A8, NEK3, CDK13, C1QTNF12, TGS1, CARD10, GRIN2B, BCR, NR1H2, TAB1, MERTK, LRRC7, CNTN5, CLTCL1, FANCL, ALPK2, LRRK2, CCNB1IP1, PAX3, CXCL12
